Organism: Nakaseomyces glabratus CBS 138
Source: Gene Ontology annotations
Aspect: biological process
Evidence codes: IEA electronic annotation

Genes annotated directly: acts upstream of or within, IEA (4):
GPD2 GPD1 CAGL0H06699g CAGL0E03916g

GO term: glycerol-3-phosphate metabolic process
The chemical reactions and pathways involving glycerol-3-phosphate, a phosphoric monoester of glycerol.
Identifier: GO:0006072
Synonyms: glycerol-3-phosphate metabolism
Parent terms: is a alditol phosphate metabolic process
Child terms with annotated genes: glycerol-3-phosphate catabolic process (2)
